Organism: Mus musculus
Source: miEAA, TransmiR Transcription factors precursor

microRNAs (40):
mmu-mir-31, mmu-mir-3073b, mmu-mir-7077, mmu-mir-6386, mmu-mir-21a, mmu-mir-192, mmu-mir-3105, mmu-mir-511, mmu-mir-7041, mmu-mir-6416, mmu-mir-7028, mmu-mir-7078, mmu-mir-6984, mmu-mir-3073a, mmu-mir-3569, mmu-mir-7653, mmu-mir-101c, mmu-mir-7117, mmu-mir-802, mmu-mir-7659, mmu-mir-6940, mmu-mir-7011, mmu-mir-194-2, mmu-mir-5135, mmu-mir-185,
mmu-mir-705, mmu-mir-7001, mmu-mir-695, mmu-mir-28a, mmu-mir-8102, mmu-mir-21c, mmu-mir-5124a, mmu-mir-6352, mmu-mir-3473d, mmu-mir-2139, mmu-mir-30a, mmu-mir-6236, mmu-mir-126b, mmu-mir-12196, mmu-mir-7085

microRNA set: Hnf1a
